GO term: attachment of telomeric heterochromatin to nuclear envelope
Species: Nakaseomyces glabratus CBS 138
Database: Gene Ontology annotations
Description: The process in which physical connections are formed between sub-telomeric heterochromatin and the nuclear envelope facilitating bouquet formation.
Identifier: GO:0140698
Parent terms: is a chromosome attachment to the nuclear envelope
Aspect: biological process
Evidence codes: IEA electronic annotation

Genes annotated directly (1):
- CAGL0K06325g: acts upstream of or within, IEA
